Organism: Homo sapiens
Source: Comparative Toxicogenomics Database

Marker or mechanism genes (7):
- ABCB7 (ATP binding cassette subfamily B member 7): PMID 16892088, 18637800
- SOD2 (superoxide dismutase 2): PMID 16910769, 21326867
- HSPA9 (heat shock protein family A (Hsp70) member 9): OMIM 182170
- GLRX5 (glutaredoxin 5): PMID 18637800
- GDF15 (growth differentiation factor 15): PMID 19036111
- SLC25A38 (solute carrier family 25 member 38): PMID 19412178
- ALAS2 (5'-aminolevulinate synthase 2): PMID 16716198, 16892088

Disease: Anemia, Sideroblastic
Identifier: MESH:D000756
